Organism: Danio rerio
Source: Gene Ontology annotations
Aspect: molecular function
Evidence codes: IBA biological aspect of ancestor; IEA electronic annotation

Genes annotated directly (3):
- cers3a (ceramide synthase 3a): enables, IEA
- cers4a (ceramide synthase 4a): enables, IEA
- tlcd3ba (TLC domain containing 3Ba): enables, IBA

Genes annotated directly: enables, IEA; IBA (5):
- cers1 (ceramide synthase 1)
- cers2b (ceramide synthase 2b)
- cers3b (ceramide synthase 3b)
- cers4b (ceramide synthase 4b)
- cers6 (ceramide synthase 6)

GO term: sphingosine N-acyltransferase activity
Catalysis of the reaction: acyl-CoA + sphingosine = CoA + N-acylsphingosine.
Identifier: GO:0050291
Synonyms: ceramide synthase activity; dihydroceramide synthase activity
Parent terms: is a acyltransferase activity, transferring groups other than amino-acyl groups
